Relations of Homo sapiens PAQR9 in curated interaction databases, through Pathway Commons

PAQR9 interacts with BAG6 (BioGRID) [PMID 31904842]; CANX (BioGRID) [PMID 31904842]; CYP51A1 (BioGRID) [PMID 31904842]; ESYT1 (BioGRID) [PMID 31904842]; HUWE1 (BioGRID) [PMID 31904842, 34474167]; NPEPPS (BioGRID) [PMID 31904842]; PPARA (BioGRID) [PMID 34474167]; UBQLN1 (BioGRID) [PMID 31904842]; UBQLN2 (BioGRID) [PMID 31904842].